microRNA set: Phb2
Species: Mus musculus
Database: miEAA, NPInter mature

microRNAs (2):
mmu-miR-141-3p, mmu-miR-200a-3p
